GO term: scaffold protein binding
Species: Mus musculus
Database: Gene Ontology annotations
Description: Binding to a scaffold protein. Scaffold proteins are crucial regulators of many key signaling pathways. Although not strictly defined in function, they are known to interact and/or bind with multiple members of a signaling pathway, tethering them into complexes.
Identifier: GO:0097110
Parent terms: is a protein binding
Aspect: molecular function
Evidence codes: IBA biological aspect of ancestor; IEA electronic annotation; IPI physical interaction; ISO sequence orthology; ISS sequence or structural similarity

Genes annotated directly (20):
- Adcy6 (adenylate cyclase 6): enables, IPI with Akap5 (occurs in acinar cell; occurs in parotid gland; has input Akap5) PMID:20164376
- Grid2 (glutamate receptor, ionotropic, delta 2): enables, IPI with Dlg4 PMID:15207857
- Nck2 (non-catalytic region of tyrosine kinase adaptor protein 2): enables, IPI with Cav2 PMID:12091389
- Map3k7 (mitogen-activated protein kinase kinase kinase 7): enables, IEA; ISO PMID:23776175
- Lrp4 (low density lipoprotein receptor-related protein 4): enables, ISS; ISO; IEA
- Nos3 (nitric oxide synthase 3, endothelial cell): enables, IPI with Cav1 (occurs in heart left ventricle; occurs in cardiac muscle cell) PMID:25017399; ISO; IEA
- Kars1 (lysyl-tRNA synthetase 1): enables, IPI with Aimp2 PMID:12060739
- Adcy5 (adenylate cyclase 5): enables, IPI with PR:Q2VEB3 (occurs in heart; has input PR:Q2VEB3) PMID:19574217
- Tcof1 (treacle ribosome biogenesis factor 1): enables, IBA; ISO
- Gja1 (gap junction protein, alpha 1): enables, IPI with Tjp1 PMID:14699011; IPI with Cav3 PMID:19544087
- Ikbkb (inhibitor of kappaB kinase beta): enables, ISO PMID:23776175
- Shank1 (SH3 and multiple ankyrin repeat domains 1): enables, ISS; ISO; IEA
- Atp2b4 (ATPase, Ca++ transporting, plasma membrane 4): enables, IPI with UniProtKB:Q13424 PMID:18591664
- Dlg4 (discs large MAGUK scaffold protein 4): enables, IPI with Shank3 PMID:16606358; ISO; IEA
- Chuk (conserved helix-loop-helix ubiquitous kinase): enables, ISO PMID:23776175
- Cav2 (caveolin 2): enables, IPI with Nck2 PMID:12091389
- Dll1 (delta like canonical Notch ligand 1): enables, IPI with Magi1 PMID:15908431
- Shank3 (SH3 and multiple ankyrin repeat domains 3): enables, IPI with Dlg4 PMID:16606358; ISO; IEA
- Src (src proto-oncogene, non-receptor tyrosine kinase): enables, IPI with Cav2 (occurs in lung) PMID:12091389; IPI with Cav1 (occurs in heart left ventricle; occurs in cardiac muscle cell) PMID:25017399; IEA; ISO
- Scn5a (sodium channel, voltage-gated, type V, alpha): enables, IPI with UniProtKB:Q61234 (occurs in heart) PMID:18591664; IEA; ISO

Genes annotated directly: enables, ISO; IEA (9):
Crk Dynll1 Dynll2 Grik2 Grm2 Grm3 P2ry1 Panx1 Ryr2

Genes annotated directly: enables, ISO (40):
Krt15, Nos1, Cacna1h, Akap5, Kif5a, Grk2, Myh9, Xrcc6, Chrna7, Trem1, Nlgn3, Git1, Kif1b, Lyn, Atg4b, Psap, Map2k2, Homer1, Gria2, Nlgn1, Nlgn4l, Baiap2, Mapk3, Ubtf, Nlrp1a,
Dlgap3, Casp1, Grin2b, Grin2a, Pde4d, Casp4, Kcnh2, Mylk, Cacna1g, Gria1, Cit, Krt5, Xiap, Grik1, P2rx7

Genes annotated directly: enables, IEA; ISO (25):
Braf Casp8 Cd163 Cdc37 Cript Dsp Fyn Gsk3b Hsp90aa1 Il6st Itpr2 Kcna5 Kcnq1 Krt18 Krt8 Map2k1 Oxsr1 Park7 Phf6 Plcg2 Stk39 Syk Trem2 Vim Ywhae
